GO term: UV-damage excision repair
Species: Arabidopsis thaliana
Database: Gene Ontology annotations
Description: A DNA repair process that is initiated by an endonuclease that introduces a single-strand incision immediately 5' of a UV-induced damage site. UV-damage excision repair acts on both cyclobutane pyrimidine dimers (CPDs) and pyrimidine-pyrimidone 6-4 photoproducts (6-4PPs).
Identifier: GO:0070914
Synonyms: UV-damaged DNA endonuclease-dependent excision repair; UVDE-dependent excision repair; UVER
Parent terms: is a DNA repair; is a cellular response to UV
Child terms with annotated genes: DNA synthesis involved in UV-damage excision repair (1)
Aspect: biological process
Evidence codes: IBA biological aspect of ancestor

Genes annotated directly (1):
- ERCC1 (nucleotide repair protein): involved in, IBA

Further genes annotated to more specific terms (1):
POLD3
